Pertussis
Homo sapiens, miEAA, miRPathDB KEGG mature

microRNAs (22):
hsa-miR-106a-5p hsa-miR-138-5p hsa-miR-139-5p hsa-miR-143-3p hsa-miR-146a-5p hsa-miR-146b-5p hsa-miR-155-5p hsa-miR-196b-5p hsa-miR-19a-3p hsa-miR-203a-3p hsa-miR-223-3p hsa-miR-34a-5p hsa-miR-451a hsa-miR-4720-5p hsa-miR-4783-5p hsa-miR-4799-3p hsa-miR-490-5p hsa-miR-550a-3p hsa-miR-5588-5p hsa-miR-668-3p hsa-miR-6816-3p hsa-miR-9-3p
